positive regulation of B cell proliferation (GO:0030890)
Mus musculus, miEAA, GO Annotations indirect mature

microRNAs (132):
- mmu-let-7a-5p
- mmu-let-7b-5p
- mmu-let-7e-5p
- mmu-miR-106a-5p
- mmu-miR-106b-5p
- mmu-miR-10b-5p
- mmu-miR-1187
- mmu-miR-1192
- mmu-miR-122-5p
- mmu-miR-124-3p
- mmu-miR-125a-5p
- mmu-miR-127-3p
- mmu-miR-129-1-3p
- mmu-miR-129-2-3p
- mmu-miR-129-5p
- mmu-miR-15a-5p
- mmu-miR-16-5p
- mmu-miR-17-5p
- mmu-miR-181a-5p
- mmu-miR-182-5p
- mmu-miR-1839-5p
- mmu-miR-184-3p
- mmu-miR-1843a-5p
- mmu-miR-185-5p
- mmu-miR-188-5p
- mmu-miR-1896
- mmu-miR-1903
- mmu-miR-1904
- mmu-miR-1949
- mmu-miR-1955-3p
- mmu-miR-1958
- mmu-miR-195a-5p
- mmu-miR-1b-5p
- mmu-miR-200b-3p
- mmu-miR-200c-3p
- mmu-miR-203-3p
- mmu-miR-204-5p
- mmu-miR-205-5p
- mmu-miR-207
- mmu-miR-20a-5p
- mmu-miR-20b-5p
- mmu-miR-210-3p
- mmu-miR-211-5p
- mmu-miR-21a-5p
- mmu-miR-223-3p
- mmu-miR-24-3p
- mmu-miR-26a-5p
- mmu-miR-27a-3p
- mmu-miR-27b-3p
- mmu-miR-28a-5p
- mmu-miR-291a-3p
- mmu-miR-291b-3p
- mmu-miR-294-3p
- mmu-miR-295-3p
- mmu-miR-296-5p
- mmu-miR-297a-5p
- mmu-miR-297b-3p
- mmu-miR-297b-5p
- mmu-miR-297c-5p
- mmu-miR-301b-3p
- mmu-miR-302d-3p
- mmu-miR-3064-5p
- mmu-miR-3065-5p
- mmu-miR-3084-3p
- mmu-miR-3085-3p
- mmu-miR-3097-5p
- mmu-miR-3098-3p
- mmu-miR-30e-5p
- mmu-miR-31-5p
- mmu-miR-3103-3p
- mmu-miR-3105-3p
- mmu-miR-327
- mmu-miR-329-3p
- mmu-miR-340-5p
- mmu-miR-342-3p
- mmu-miR-344f-3p
- mmu-miR-3473a
- mmu-miR-34a-5p
- mmu-miR-34b-5p
- mmu-miR-34c-5p
- mmu-miR-362-3p
- mmu-miR-425-5p
- mmu-miR-429-3p
- mmu-miR-433-3p
- mmu-miR-449a-5p
- mmu-miR-450b-3p
- mmu-miR-465a-5p
- mmu-miR-465b-5p
- mmu-miR-465c-5p
- mmu-miR-466a-3p
- mmu-miR-466a-5p
- mmu-miR-466b-3p
- mmu-miR-466c-3p
- mmu-miR-466d-3p
- mmu-miR-466d-5p
- mmu-miR-466e-3p
- mmu-miR-466e-5p
- mmu-miR-466f-3p
- mmu-miR-466h-5p
- mmu-miR-466i-3p
- mmu-miR-466i-5p
- mmu-miR-466j
- mmu-miR-466k
- mmu-miR-466l-3p
- mmu-miR-466l-5p
- mmu-miR-466m-3p
- mmu-miR-466m-5p
- mmu-miR-466n-5p
- mmu-miR-466o-3p
- mmu-miR-466p-3p
- mmu-miR-466p-5p
- mmu-miR-466q
- mmu-miR-467f
- mmu-miR-467g
- mmu-miR-495-3p
- mmu-miR-497a-5p
- mmu-miR-503-5p
- mmu-miR-5101
- mmu-miR-5108
- mmu-miR-541-5p
- mmu-miR-669f-3p
- mmu-miR-669m-5p
- mmu-miR-692
- mmu-miR-708-5p
- mmu-miR-712-5p
- mmu-miR-741-3p
- mmu-miR-764-5p
- mmu-miR-7b-5p
- mmu-miR-877-5p
- mmu-miR-882
- mmu-miR-9-5p
- mmu-miR-93-5p
